Organism: Homo sapiens
Source: Enrichr library Rummagene signatures
Set type: gene sets mined from supplementary tables of open-access papers
Resource: https://rummagene.com/

Labelled up (232):
PSG3 LGALS9B COL5A2 TNXA DOC2A ALDH2 IFITM2 AKR1A1 LIFR XAF1 KLF4 PPP2R2A GPC1 S100A4 SEMA3B FCGR3B LTC4S PXDN CDH1 SERPINA3 BGN PSG9 ECM1 AQP1 HLA-DRB3
NOVA1 COL4A2 ELN PYCR1 C1R MT2A ZYX HLA-DRB5 KRT17 TCF4 ADM MARK3 CFD PSG1 NDRG1 CAPZB STX1A MT1X JUNB RGS3 DHRS2 CIB1 ACTC1 HLA-DRB4 CFB
COL17A1 GPX1 PLD3 SELENOW AGER SERPINF1 ZIC1 TAGLN MXI1 ADD3 TNXB ENPP1 DSC2 CDK13 CEACAM5 TRIM29 IGFBP7 DMD AEBP1 NPC2 CD70 PTHLH LAMB3 RASSF7 CA7
IL1R2 LSP1 CD81 DSP FYN OAS1 FUT4 GUCY1A2 NCOR2 MUC1 GRIK5 CEACAM1 FOS POLR2A S100A2 GRM8 PDGFRB CDK10 RARRES1 VCAN PDE1C PLAUR RHOB CAPG LMNA
CST3 PRSS3 KMT2A COL11A1 RBMS1 SPARC IL4R CRIP2 CREB3L1 MUC5AC EPCAM PTPRS MMP2 DRD3 TEP1 IRF9 PTN PYGB DYRK2 AK3 PRSS1 SUSD6 HOXA10 F3 ANXA6
ROR1 PRMT2 FGG CA9 F5 ARID3A MRC1 CAMP TGFB3 LGALS9C SLPI CASR PTGER3 CSF2RA CEACAM7 CRYAB MFAP4 SMG1 CEACAM6 LGALS9 TALDO1 IGFBP3 KCNJ4 PSG4 CHRNB3
TXNIP ST3GAL1 LIMK2 ALPL AGTR1 JUN SERPINB5 MUC5B PRSS2 ITGA8 SERPINA1 COL14A1 ITGB4 ALOX5 TNC DDR1 NR4A3 SEMA4D TFF1 HLA-DRB1 FCGR3A CACNA1E COL4A5 SLC18A3 PSG7
MFAP5 APLP2 MGP LGALS3 FGB COL1A2 GPX3 CDH17 LTBP2 COL1A1 PRSS3P2 IFITM3 HOXB6 NBL1 GSN ISG20 CGA GOLIM4 PKD1 SFN ZFP36L2 COL6A2 IFIT3 C4BPA CD44
DNM1 GRB10 CNBP SDC4 METAP2 CHRNA2 PSG8 SERPINH1 COL6A3 MICOS10-NBL1 VCAM1 MC5R ASS1 HLF MSLN SLC6A8 HOXB5 LAMA3 LGALS4 TSPAN8 MFAP2 FGFR3 ZFP36 NFKB2 PPIB
CHD4 ERBB3 AKAP13 INPP1 PSG6 SORL1 ABLIM1

Gene set: PMC193633-gb-2003-4-7-r46-s5.xls-up In Tumor P 01 FC 2-Official Symbol
Study: PMC193633
